Leiopython albertisii: curated Gene Ontology annotations
Source: UniProt-GOA
Evidence codes: ISS sequence or structural similarity

mitochondrial inner membrane (cellular component, GO:0005743)
- MT-CYB (Cytochrome b): located in, ISS
